let-7 inhibition of ES cell reprogramming
Homo sapiens, miEAA, miRPathDB WikiPathways mature

microRNAs (10):
- hsa-miR-130a-3p
- hsa-miR-135a-5p
- hsa-miR-135b-5p
- hsa-miR-145-5p
- hsa-miR-29a-3p
- hsa-miR-34a-5p
- hsa-miR-34b-3p
- hsa-miR-34c-5p
- hsa-miR-429
- hsa-miR-4677-3p
